impaired hematopoiesis
Mus musculus (genes given as human orthologs), Harmonizome dataset MPO Gene-Phenotype Associations

atypical process of blood cell formation with the result of fewer of these cells being formed (Mammalian Phenotype Ontology, MP_0001606)

Link: http://www.informatics.jax.org/searches/Phat.cgi?id=MP:0001606
Set type: phenotype
Association: gene-phenotype associations from phenotyping studies of knockout mice
Measurement: association by various assays depending on phenotype

Genes (35):
ADAR, ARNT, ASXL1, ATF4, BRCA2, BRD1, CASP8, CBFB, CCR1, CREBBP, CRLF1, CTC1, EPOR, FLI1, GATA1, GATA2, GJC1, HHEX, HLX, JAK2, KDR, KLF1, KLF2, MEIS1, MMP9,
PBX1, PDCD10, PHC1, RAD50, RUNX1, SLC19A1, TNRC6A, XBP1, XPA, ZFPM1
